Transcription factor: MYBL2 (MYB proto-oncogene like 2)
Species: Homo sapiens
Database: ChEA3 tissue library, urinary
Content: genes co-expressed with the factor in samples of this tissue

Co-expressed genes (300):
RAD54L, ZWINT, CHAF1A, CDCA8, ASF1B, PLK1, FOXM1, NCAPH, CDCA5, NCAPD2, TUBG1, UBE2S, HROB, CDC45, SSRP1, KIF2C, RNASEH2A, PKN3, DNMT1, TCOF1, NUP188, FEN1, DCLRE1B, RUVBL2, TPX2,
KIFC1, RANGAP1, GTSE1, TRIP13, SNRPA, C9orf40, RFC2, MCM2, BYSL, POLA2, THOP1, LMNB2, CDT1, SMPD4, MRPL37, DTL, MCM7, ATAD3A, CDC25A, KHSRP, KIF4A, LMNB1, PPM1G, CDC25C, GRK6,
ORC1, TACC3, TROAP, RRM1, NT5DC2, PA2G4, UBQLN4, PRC1, CCT3, CENPO, STIP1, POC1A, INCENP, AURKA, USP39, BIRC5, PRMT5, MCM4, TRAIP, MCM5, NCAPG, PKMYT1, PSMC3IP, LHX2, FBL,
MTFR2, PRCC, TK1, CDC20, IPO4, NUP62, RACGAP1, TEDC2, WDR5, PSMD3, TFDP1, TCF19, PSRC1, NOLC1, GTF3C5, NCAPD3, SAE1, EFTUD2, UHRF1, CENPA, DNAAF5, SGTA, RCC1, ERCC2, KIF20A,
AURKB, ALYREF, FARSA, NOC2L, RNF40, FSD1, UBE2T, ADISSP, TIMELESS, SKA3, SF3A3, XRCC6, MAP6D1, POLE3, ILF2, RFC5, SAC3D1, CDC6, KATNB1, RPA2, BORA, ENTREP3, BCL2L12, RAET1K, PUSL1,
ARMC6, NCAPG2, CDCA4, DDX39A, KPNA2, SF3A1, CDKN2C, SIGMAR1, MCM6, RUMY2, KIF11, MCM10, CCNF, CCNA2, E2F1, POLD2, UBE2C, PPAN, NOP2, ELK1, PSMB2, CKAP2, PDXP, SNRPB, DLX1,
CTPS1, BUB1, DHFR, SENP3, HNRNPAB, CCT7, KIF22, RUMY4, ESPL1, MPP2, NKX2-5, GEMIN4, TIGD3, NABP2, CAD, NEIL3, EIF3B, GPRIN1, RAC3, PCNA, MRTO4, CCNB1, PIP5K1A, LRR1, SNRNP200,
CDKN3, BOP1, FARSB, COPS3, EIF5A, PRDM13, MCMBP, TAF5, ENTR1, ZNF689, TOMM40, STIL, PTBP1, CSE1L, SPINDOC, SUPT16H, TMEM201, DLX4, CENPU, B4GALT2, NAA10, CEP85, IRAK1, PPIH, RPA1,
TTLL12, KMT5A, DSN1, PBK, DAXX, H2AX, POP7, NUF2, RECQL4, UBE2O, POLD1, TUBB4B, PPP2R5D, LRRC59, RPS2, LAS1L, SETD1A, HIRIP3, MASTL, HMMR, PARP1, CFAP119, CKAP5, REXO4, EME1,
CDK2, PLK4, SRM, NKX3-2, MCM3, MELK, PES1, PPP5C, RAD51, PAICS, MRGBP, CCNB2, EXO1, HMGB2, NDC1, DARS2, PAQR4, RDM1, FANCG, SAP130, PRPF19, RAVER1, NAT10, ZNF768, RRM2,
CDCA3, HNRNPUL1, DDX49, CENPQ, KNSTRN, ABCF2, OTX1, GBX1, ZMYND19, NOC4L, NUSAP1, HPRT1, KPNB1, MTHFD1, POMGNT2, MCIDAS, PLAAT1, SLC10A4, XRCC3, FKBPL, EIF4A3, HIRA, RUMY1, DHX30, CCT5,
NT5C3B, PCGF6, RHOQP1, ABCF1, LIN9, TUBA1B, EIF4G1, VGLL2, CDCA7, MLST8, YBX1, VARS1, WNT10B, NUP93, ERAL1, HMGN2, AC004381.6, PRRT4, TEDC1, MDC1, CDC7, SNRPC, TTK, WBP11, DPH2
